# GCN1

Organism: Saccharomyces cerevisiae
Source: Enrichr library PPI Hub Proteins
Set type: proteins that physically interact with the named protein or belong to its complex
Resource: http://amp.pharm.mssm.edu/X2K

Genes (165):
ERV25, SET6, HRT1, KRE33, SEC53, CAF40, SHQ1, TUB1, PHB2, RPP0, NOG2, RBG2, UTP15, SCS7, SMC5, PET9, YHB1, YIH1, MAK5, HSC82, SRP68, SNX41, CDC28, GLN1, DOS2,
TPM2, ERD2, GIR2, HTA2, ZRC1, ARO8, YME2, ECM1, NOP58, UBC6, XDJ1, VMA2, IDH2, RPS3, TUB3, MPA43, TUB2, ISR1, SDS23, ECM29, MKK2, HUG1, ILV2, TEF1, RCO1,
YDJ1, KAP123, HHF1, RAD3, SSK1, MRD1, TIF1, TIF35, OLA1, POR1, MIR1, TSC13, AAP1, COG8, SSA1, HSP82, SSB1, MOT1, PDR12, KAP95, MOB1, PSA1, APE2, IES3, SSB2,
UTP23, LEM3, NDI1, GCD2, GDH1, MBF1, HTZ1, URA2, ABP140, GPT2, CIC1, NUS1, NAM7, RPS1B, MYO2, GCN2, SMC3, CAR2, SAP155, IXR1, DED81, DOA4, ADH1, CCR4, NMD5,
HSP78, SGV1, SSA2, GGA2, SXM1, APA1, LYS12, NOG1, CYS4, RPL4B, AHA1, MTR4, SWA2, DLD1, IPP1, RPT1, LAC1, PIC2, MAE1, NPR1, BRX1, ICE2, GFA1, MYO4, MRPL22,
HSP12, APJ1, SLC1, ACC1, MCR1, RNA1, SSE1, RVB2, SVL3, RSC3, SMI1, VPS1, HMO1, JJJ1, DBP8, SSZ1, COF1, ILV3, SAM1, GIM3, ARX1, TGL5, PUF6, GCN20, LSP1,
SEC15, FAA4, OYE2, SEC5, VAS1, CCT4, SSA3, ARP7, CRM1, CBF5, MSH3, KAP104, RNR1, AKR1, MDJ1
